# PMC8602451-41467 2021 26807 MOESM8 ESM.xlsx-SALL1 SUMO-ID-Gene Name SALL1

Organism: Homo sapiens
Source: Enrichr library Rummagene transcription factors
Set type: gene sets mined from supplementary tables of open-access papers
Resource: https://rummagene.com/

Genes (150):
- ACOX1 (acyl-CoA oxidase 1)
- ACTB (actin beta)
- ACTG1 (actin gamma 1)
- AHNAK (AHNAK nucleoprotein)
- ALDOA (aldolase, fructose-bisphosphate A)
- ANXA1 (annexin A1)
- ARG1 (arginase 1)
- ARID3A (AT-rich interaction domain 3A)
- ARID3B (AT-rich interaction domain 3B)
- ATP5F1B (ATP synthase F1 subunit beta)
- AZGP1 (alpha-2-glycoprotein 1, zinc-binding)
- BAZ1B (bromodomain adjacent to zinc finger domain 1B)
- BLMH (bleomycin hydrolase)
- CALM3 (calmodulin 3)
- CALML5 (calmodulin like 5)
- CANX (calnexin)
- CASP14 (caspase 14)
- CAT (catalase)
- CCT8 (chaperonin containing TCP1 subunit 8)
- CDSN (corneodesmosin)
- COL1A2 (collagen type I alpha 2 chain)
- CPS1 (carbamoyl-phosphate synthase 1)
- CSTA (cystatin A)
- CTSD (cathepsin D)
- DNAH14 (dynein axonemal heavy chain 14)
- DSC1 (desmocollin 1)
- DSG1 (desmoglein 1)
- DSP (desmoplakin)
- DSTN (destrin, actin depolymerizing factor)
- EEF2 (eukaryotic translation elongation factor 2)
- ENO1 (enolase 1)
- EZR (ezrin)
- FABP5 (fatty acid binding protein 5)
- FABP5P3 (fatty acid binding protein 5 pseudogene 3)
- FASN (fatty acid synthase)
- FLNA (filamin A)
- GAPDH (glyceraldehyde-3-phosphate dehydrogenase)
- GATAD2A (GATA zinc finger domain containing 2A)
- GATAD2B (GATA zinc finger domain containing 2B)
- GGCT (gamma-glutamylcyclotransferase)
- GSDMA (gasdermin A)
- GSN (gelsolin)
- HAL (histidine ammonia-lyase)
- HBB (hemoglobin subunit beta)
- HBD (hemoglobin subunit delta)
- HLCS (holocarboxylase synthetase)
- HNRNPA1 (heterogeneous nuclear ribonucleoprotein A1)
- HNRNPA1L2 (heterogeneous nuclear ribonucleoprotein A1 like 2)
- HNRNPA1L3 (heterogeneous nuclear ribonucleoprotein A1 like 3)
- HNRNPA2B1 (heterogeneous nuclear ribonucleoprotein A2/B1)
- HNRNPC (heterogeneous nuclear ribonucleoprotein C)
- HNRNPCL1 (heterogeneous nuclear ribonucleoprotein C like 1)
- HNRNPCL2 (heterogeneous nuclear ribonucleoprotein C like 2)
- HNRNPCL4 (heterogeneous nuclear ribonucleoprotein C like 4)
- HNRNPK (heterogeneous nuclear ribonucleoprotein K)
- HNRNPU (heterogeneous nuclear ribonucleoprotein U)
- HSP90AA1 (heat shock protein 90 alpha family class A member 1)
- HSP90AA4P (heat shock protein 90 alpha family class A member 4, pseudogene)
- HSP90AB1 (heat shock protein 90 alpha family class B member 1)
- HSP90AB3P (heat shock protein 90 alpha family class B member 3, pseudogene)
- HSP90B1 (heat shock protein 90 beta family member 1)
- HSP90B2P (heat shock protein 90 beta family member 2, pseudogene)
- HSPA5 (heat shock protein family A (Hsp70) member 5)
- HSPA8 (heat shock protein family A (Hsp70) member 8)
- HSPA9 (heat shock protein family A (Hsp70) member 9)
- HSPB1 (heat shock protein family B (small) member 1)
- HSPD1 (heat shock protein family D (Hsp60) member 1)
- JUP (junction plakoglobin)
- KRT18 (keratin 18)
- KRT6A (keratin 6A)
- KRT6B (keratin 6B)
- KRT6C (keratin 6C)
- LDHA (lactate dehydrogenase A)
- LGALS3 (galectin 3)
- LGALS7 (galectin 7)
- LGALS7B (galectin 7B)
- LRRC15 (leucine rich repeat containing 15)
- LYZ (lysozyme)
- MCCC1 (methylcrotonyl-CoA carboxylase subunit 1)
- MEF2D (myocyte enhancer factor 2D)
- MPO (myeloperoxidase)
- MSN (moesin)
- MTA1 (metastasis associated 1)
- MTA2 (metastasis associated 1 family member 2)
- MYH9 (myosin heavy chain 9)
- NCCRP1 (NCCRP1, F-box associated domain containing)
- NEB (nebulin)
- NME1 (NME/NM23 nucleoside diphosphate kinase 1)
- NONO (non-POU domain containing octamer binding)
- NUCLEOLIN (nucleolin multifunctional protein)
- PCBP1 (poly(rC) binding protein 1)
- PDIA6 (protein disulfide isomerase family A member 6)
- PDLIM3 (PDZ and LIM domain 3)
- PFN1 (profilin 1)
- PGK1 (phosphoglycerate kinase 1)
- PIAS1 (protein inhibitor of activated STAT 1)
- PIP (prolactin induced protein)
- PKM (pyruvate kinase M1/2)
- PKP1 (plakophilin 1)
- PKP3 (plakophilin 3)
- PLEC (plectin)
- PPIA (peptidylprolyl isomerase A)
- PPL (periplakin)
- PRDX1 (peroxiredoxin 1)
- PRDX2 (peroxiredoxin 2)
- PRP4K (pre-mRNA processing factor kinase PRP4K)
- PRSS1 (serine protease 1)
- PRSS2 (serine protease 2)
- PRSS3 (serine protease 3)
- PRSS3P2 (PRSS3 pseudogene 2)
- PSMA2 (proteasome 20S subunit alpha 2)
- PSMA4 (proteasome 20S subunit alpha 4)
- RACK1 (receptor for activated C kinase 1)
- RANGAP1 (Ran GTPase activating protein 1)
- RPL14 (ribosomal protein L14)
- RPL15 (ribosomal protein L15)
- RPL23A (ribosomal protein L23a)
- RPL5 (ribosomal protein L5)
- RPL7 (ribosomal protein L7)
- RPLP0 (ribosomal protein lateral stalk subunit P0)
- RPLP0P6 (ribosomal protein lateral stalk subunit P0 pseudogene 6)
- RPLP2 (ribosomal protein lateral stalk subunit P2)
- S100A8 (S100 calcium binding protein A8)
- S100A9 (S100 calcium binding protein A9)
- SALL1 (spalt like transcription factor 1)
- SALL2 (spalt like transcription factor 2)
- SBSN (suprabasin)
- SERBP1 (SERPINE1 mRNA binding protein 1)
- SERPINB12 (serpin family B member 12)
- SERPINB3 (serpin family B member 3)
- SERPINB4 (serpin family B member 4)
- SERPINB5 (serpin family B member 5)
- SFN (stratifin)
- SLC25A5 (solute carrier family 25 member 5)
- SUMO1 (small ubiquitin like modifier 1)
- SUMO2 (small ubiquitin like modifier 2)
- SYNGR2 (synaptogyrin 2)
- TGM1 (transglutaminase 1)
- TGM3 (transglutaminase 3)
- TLE3 (TLE family member 3, transcriptional corepressor)
- TPI1 (triosephosphate isomerase 1)
- TRIM28 (tripartite motif containing 28)
- TUBB (tubulin beta class I)
- TUBB4B (tubulin beta 4B class IVb)
- TUFM (Tu translation elongation factor, mitochondrial)
- TXN (thioredoxin)
- VTN (vitronectin)
- XAB2 (XPA binding protein 2)
- YWHAQ (tyrosine 3-monooxygenase/tryptophan 5-monooxygenase activation protein theta)
- YWHAZ (tyrosine 3-monooxygenase/tryptophan 5-monooxygenase activation protein zeta)

Study: PMC8602451
